CDC7-related kinase (CDC7)
Therapeutic Target Database, clinical trial target

Gene: CDC7
Synonyms: huCdc7; HsCdc7; Cell division cycle 7related protein kinase; Cell division cycle 7-related protein kinase; CDC7related kinase; CDC7L1
Class: Kinase
EC number: EC 2.7.11.1
Function: Can phosphorylates MCM2 and MCM3. Seems to phosphorylate critical substrates that regulate the G1/S phase transition and/or DNA replication.

Drugs by highest clinical status
Phase 1/2: BMS-863233 (modulator)
Phase 1: TAK-931 (inhibitor)
Patented: PMID26161698-Compound-44 (inhibitor)
Investigative: PHA-767491 (modulator); PMID24793884C77 (inhibitor); PMID20873740C18 (inhibitor); PMID24793884C74 (inhibitor); PMID19115845C89S (inhibitor)
